Organism: Homo sapiens
Source: Enrichr library Jensen COMPARTMENTS
Set type: proteins located in a subcellular compartment
Resource: http://compartments.jensenlab.org/

Genes (10):
EXO1 MLH1 MLH3 MSH2 MSH3 PMS1 PMS2 POLR2B RUNX3 TLE6

Set: MutLbeta complex
